GO term: mast cell secretory granule organization
Species: Canis lupus familiaris
Database: Gene Ontology annotations
Description: A process that is carried out at the cellular level which results in the assembly, arrangement of constituent parts, or disassembly of a secretory granule in a mast cell. A secretory granule is a small subcellular vesicle, surrounded by a membrane, that is formed from the Golgi apparatus and contains a highly concentrated protein destined for secretion.
Identifier: GO:0033364
Synonyms: mast cell secretory granule organisation
Parent terms: is a secretory granule organization
Child terms with annotated genes: protein localization to mast cell secretory granule (1)
Aspect: biological process
Evidence codes: IEA electronic annotation

Genes annotated directly (1):
- SRGN (serglycin): involved in, IEA
